Organism: Sus scrofa
Source: Gene Ontology annotations
Aspect: biological process
Evidence codes: IBA biological aspect of ancestor; IEA electronic annotation

Genes annotated directly (2):
- ARHGEF9 (Cdc42 guanine nucleotide exchange factor 9): involved in, IBA
- SPTBN2 (spectrin beta, non-erythrocytic 2): involved in, IEA

Further genes annotated to more specific terms (9):
- CASKIN1 (CASK interacting protein 1)
- GRID2 (glutamate ionotropic receptor delta type subunit 2)
- IL1RAP (interleukin 1 receptor accessory protein)
- IQSEC2 (IQ motif and Sec7 domain ArfGEF 2)
- LRFN4 (leucine rich repeat and fibronectin type III domain containing 4)
- LRRC4B (leucine rich repeat containing 4B)
- NLGN1 (neuroligin 1)
- PRICKLE1 (prickle planar cell polarity protein 1)
- PTK2B (protein tyrosine kinase 2 beta)

GO term: regulation of postsynaptic specialization assembly
Any process that modulates the frequency, rate or extent of postsynaptic specialization assembly, the aggregation, arrangement and bonding together of a set of components to form a postsynaptic specialization.
Identifier: GO:0099150
Parent terms: is a regulation of organelle assembly
Regulates: regulates postsynaptic specialization assembly
Child terms with annotated genes: regulation of postsynaptic density assembly (9)
